Organism: Homo sapiens
Source: miEAA, miRTarBase mature

microRNAs (2):
hsa-miR-124-3p, hsa-miR-17-5p

microRNA set: LAS1L
